Organism: Aspergillus nidulans FGSC A4
Source: Gene Ontology annotations
Aspect: molecular function
Evidence codes: IBA biological aspect of ancestor; IEA electronic annotation; IMP mutant phenotype

Genes annotated directly (2):
- ANIA_01445 (protein-histidine N-methyltransferase): enables, IBA; IEA
- ANIA_04663 (spermidine synthase): enables, IMP (has input ANIA_04702) PMID:37452022; IEA

GO term: protein-L-histidine N-tele-methyltransferase activity
Catalysis of the reaction: L-histidyl-[protein] + S-adenosyl-L-methionine = N(tele)-methyl-L-histidyl-[protein] + S-adenosyl-L-homocysteine.
Identifier: GO:0018064
Synonyms: peptidyl-histidine N-methyltransferase activity
Parent terms: is a N-methyltransferase activity; is a protein methyltransferase activity; is a S-adenosylmethionine-dependent methyltransferase activity
